gastroesophageal reflux disease
Caenorhabditis elegans, Alliance of Genome Resources disease annotations

Retrograde flow of gastric juice (GASTRIC ACID) and/or duodenal contents (BILE ACIDS; PANCREATIC JUICE) into the distal ESOPHAGUS, commonly due to incompetence of the LOWER ESOPHAGEAL SPHINCTER.

Identifier: DOID:8534
Synonyms: acid reflux; Esophageal Reflux; gastresophageal reflux; Gastric Acid Reflux; Gastric Acid Reflux Disease; Gastro Esophageal Reflux
Parent terms: is a dyskinesia of esophagus
Child terms with annotated genes: cerebellar ataxia, neuropathy, and vestibular areflexia syndrome (1)
Evidence codes: IEA electronic annotation

Associated genes (1):
- C03H5.4 (Phospholipase A2): implicated via orthology, IEA based on PLA2G2A (Hsa)

Further genes annotated to more specific terms (1):
- rfc-1 (Replication factor C subunit 1)
